RCC1L
Homo sapiens, miEAA, miRTarBase mature

microRNAs (9):
- hsa-miR-26a-5p
- hsa-let-7b-5p
- hsa-miR-186-5p
- hsa-miR-16-5p
- hsa-miR-124-3p
- hsa-miR-29a-3p
- hsa-miR-185-3p
- hsa-let-7e-5p
- hsa-miR-503-5p
